Organism: Candida albicans SC5314
Source: Gene Ontology annotations
Aspect: biological process
Evidence codes: IBA biological aspect of ancestor; IEA electronic annotation

Genes annotated directly (3):
- CAALFM_CR08930CA (uncharacterized protein): acts upstream of or within, IEA
- LSM4: acts upstream of or within, IEA
- RAT1 (ssRNA exonuclease): acts upstream of or within, IEA | involved in, IBA

Genes annotated directly: involved in, IBA (8):
- CAALFM_C101160CA (exosome non-catalytic core subunit)
- CAALFM_C106800WA (decapping nuclease)
- CAALFM_C403740WA (exosome non-catalytic core subunit)
- CAALFM_CR05160CA (uncharacterized protein)
- KEM1 (chromatin-binding exonuclease)
- MRT4 (Mrt4p)
- RPB7 (DNA-directed RNA polymerase II subunit)
- SKI3 (SKI complex subunit tetratricopeptide repeat protein)

Further genes annotated to more specific terms (43):
RMP1, CAALFM_C106540CA, GBP2, NAM7, CAALFM_C109070WA, PUF3, CAALFM_C209160WA, CAALFM_CR02550CA, PAP1, CAALFM_C203550CA, CDC39, CAALFM_C209650WA, PAN3, CAALFM_C100330CA, CAALFM_C102850WA, POP2, RRP6, CAALFM_C401020CA, CAALFM_C305990CA, CAALFM_C112480WA, NOT5, CCR4, NOT3, DOM34, CAALFM_C105420WA,
EDC3, CAALFM_C703840WA, CAALFM_C404870CA, RRP42, CAALFM_C400740WA, CAALFM_C701190WA, CAALFM_C103370WA, CAALFM_CR06680CA, CAALFM_C700250CA, SKI2, CAALFM_C111900CA, CAALFM_C206660WA, SBP1, GCR3, CAALFM_C112350WA, DCP2, CAALFM_C109790CA, CAALFM_C402090CA

GO term: nuclear-transcribed mRNA catabolic process
The chemical reactions and pathways resulting in the breakdown of nuclear-transcribed mRNAs in eukaryotic cells.
Identifier: GO:0000956
Synonyms: nuclear mRNA breakdown; nuclear mRNA catabolism; nuclear mRNA degradation
Parent terms: is a mRNA catabolic process
Child terms with annotated genes: nuclear-transcribed mRNA catabolic process, nonsense-mediated decay (8); nuclear-transcribed mRNA catabolic process, deadenylation-dependent decay (17); nuclear-transcribed mRNA poly(A) tail shortening (10); deadenylation-dependent decapping of nuclear-transcribed mRNA (5); nuclear-transcribed mRNA catabolic process, RNase MRP-dependent (3); nuclear-transcribed mRNA catabolic process, deadenylation-independent decay (2); nuclear-transcribed mRNA catabolic process, non-stop decay (1); nuclear-transcribed mRNA catabolic process, no-go decay (1); nuclear mRNA surveillance (15); histone mRNA catabolic process (1)
